Organism: Mus musculus
Source: miEAA, TransmiR Transcription factors precursor

microRNAs (347):
mmu-mir-7031, mmu-mir-125b-1, mmu-mir-1966, mmu-mir-6952, mmu-mir-6387, mmu-mir-1931, mmu-mir-7674, mmu-mir-12180, mmu-mir-6990, mmu-mir-708, mmu-mir-7065, mmu-mir-30e, mmu-mir-145a, mmu-mir-8119, mmu-mir-6949, mmu-mir-7671, mmu-mir-351, mmu-mir-3065, mmu-mir-19b-1, mmu-mir-8112, mmu-mir-6910, mmu-mir-6420, mmu-mir-1943, mmu-mir-761, mmu-mir-7650,
mmu-mir-30d, mmu-mir-1893, mmu-mir-7036b, mmu-mir-6962, mmu-mir-497b, mmu-mir-7036a, mmu-mir-7652, mmu-mir-3960, mmu-mir-6991, mmu-mir-7006, mmu-mir-694, mmu-mir-7020, mmu-mir-7081, mmu-mir-7001, mmu-mir-7042, mmu-mir-6769b, mmu-mir-5709, mmu-mir-6374, mmu-mir-130a, mmu-mir-148b, mmu-mir-7676-2, mmu-mir-6394, mmu-mir-5104b, mmu-mir-3098, mmu-mir-7041,
mmu-mir-1960, mmu-mir-677, mmu-mir-5619, mmu-mir-3066, mmu-mir-3082, mmu-mir-684-2, mmu-mir-7043, mmu-mir-32, mmu-mir-6391, mmu-mir-1941, mmu-mir-6917, mmu-mir-3473d, mmu-mir-7016, mmu-mir-3101, mmu-mir-7a-1, mmu-mir-7037, mmu-mir-20a, mmu-mir-5118, mmu-mir-1903, mmu-mir-7237, mmu-mir-760, mmu-mir-6911, mmu-mir-8116, mmu-mir-7069, mmu-mir-7058,
mmu-mir-499, mmu-mir-203, mmu-mir-5620, mmu-mir-18a, mmu-mir-3071, mmu-mir-12188, mmu-mir-6922, mmu-mir-29b-2, mmu-mir-6930, mmu-mir-7656, mmu-mir-1188, mmu-mir-3088, mmu-mir-345, mmu-mir-1191b, mmu-mir-17, mmu-mir-2861, mmu-mir-6997, mmu-mir-12178, mmu-mir-6984, mmu-mir-7008, mmu-mir-22, mmu-mir-6371, mmu-mir-3094, mmu-mir-6965, mmu-mir-6996,
mmu-mir-700, mmu-mir-6344, mmu-mir-26a-1, mmu-mir-6546, mmu-mir-107, mmu-mir-7023, mmu-mir-26b, mmu-mir-3092, mmu-mir-652, mmu-mir-12185, mmu-mir-5122, mmu-mir-219a-1, mmu-mir-5618, mmu-mir-5103, mmu-mir-9769, mmu-mir-7648, mmu-mir-6418, mmu-mir-1958, mmu-mir-7009, mmu-mir-92b, mmu-mir-1955, mmu-mir-8101, mmu-mir-1945, mmu-mir-1956, mmu-mir-5098,
mmu-mir-6998, mmu-mir-6950, mmu-mir-7022, mmu-mir-1970c, mmu-mir-6366, mmu-mir-148a, mmu-mir-1192, mmu-mir-8105, mmu-mir-5617, mmu-mir-3064, mmu-mir-7049, mmu-mir-1898, mmu-mir-7665, mmu-mir-1249, mmu-mir-3091, mmu-mir-7681, mmu-mir-33, mmu-mir-1668, mmu-mir-7025, mmu-mir-1934, mmu-mir-339, mmu-mir-185, mmu-mir-1938, mmu-mir-3057, mmu-mir-292b,
mmu-mir-707, mmu-mir-3473e, mmu-mir-7038, mmu-mir-7226, mmu-mir-7057, mmu-mir-8093, mmu-mir-6977, mmu-mir-365-2, mmu-mir-101c, mmu-mir-1936, mmu-mir-2137, mmu-mir-6964, mmu-mir-7075, mmu-mir-6903, mmu-mir-7039, mmu-mir-206, mmu-mir-103-1, mmu-mir-6406, mmu-mir-6919, mmu-mir-125a, mmu-mir-28a, mmu-mir-6945, mmu-mir-709, mmu-mir-16-2, mmu-mir-6926,
mmu-mir-12193, mmu-mir-139, mmu-mir-7077, mmu-mir-6946, mmu-mir-3093, mmu-mir-12196, mmu-mir-664, mmu-mir-341, mmu-mir-1198, mmu-mir-6967-1, mmu-mir-697, mmu-mir-6982, mmu-mir-133b, mmu-mir-15b, mmu-mir-7089, mmu-mir-6921, mmu-mir-7663, mmu-mir-3089, mmu-mir-207, mmu-mir-214, mmu-mir-5623, mmu-mir-7660, mmu-mir-6900, mmu-mir-3084-2, mmu-mir-1967,
mmu-mir-7011, mmu-mir-6236, mmu-mir-6967-2, mmu-mir-546, mmu-mir-8102, mmu-mir-6988, mmu-mir-7073, mmu-mir-7658, mmu-mir-687, mmu-mir-615, mmu-mir-5113, mmu-mir-290b, mmu-mir-1933, mmu-mir-215, mmu-mir-3618, mmu-mir-6386, mmu-mir-879, mmu-mir-1983, mmu-mir-5114, mmu-mir-6416, mmu-mir-1902, mmu-mir-6407, mmu-mir-8111, mmu-mir-194-1, mmu-mir-7018,
mmu-mir-8113, mmu-mir-19a, mmu-mir-126a, mmu-mir-6715, mmu-mir-142a, mmu-mir-3100, mmu-mir-7090, mmu-mir-6963, mmu-mir-1306, mmu-mir-6481, mmu-mir-7030, mmu-mir-326, mmu-mir-322, mmu-mir-8108, mmu-mir-7659, mmu-mir-1930, mmu-mir-6966, mmu-mir-3473f, mmu-mir-1981, mmu-mir-15a, mmu-mir-6987, mmu-mir-7657, mmu-mir-7067, mmu-mir-6957, mmu-mir-6939,
mmu-mir-721, mmu-mir-3109, mmu-mir-199b, mmu-mir-5123, mmu-mir-7054, mmu-mir-503, mmu-mir-12187, mmu-mir-6955, mmu-mir-6904, mmu-mir-7666, mmu-mir-210, mmu-let-7c-2, mmu-mir-1942, mmu-mir-6935, mmu-mir-7015, mmu-mir-30c-1, mmu-mir-343, mmu-mir-7017, mmu-mir-1843a, mmu-mir-7032, mmu-mir-7000, mmu-mir-3154, mmu-mir-6931, mmu-mir-29c, mmu-mir-7061,
mmu-mir-199a-1, mmu-mir-7687, mmu-mir-688, mmu-mir-6979, mmu-mir-701, mmu-mir-5121, mmu-mir-7026, mmu-mir-151, mmu-mir-6956, mmu-mir-338, mmu-let-7b, mmu-mir-92a-1, mmu-mir-5129, mmu-let-7g, mmu-mir-12191, mmu-mir-12181, mmu-mir-7235, mmu-mir-6954, mmu-mir-6943, mmu-mir-686, mmu-mir-7078, mmu-mir-6898, mmu-mir-6907, mmu-mir-7088, mmu-mir-7214,
mmu-mir-26a-2, mmu-mir-3971, mmu-mir-7068, mmu-mir-3079, mmu-mir-16-1, mmu-mir-143, mmu-mir-199a-2, mmu-mir-3075, mmu-mir-6978, mmu-mir-7220, mmu-mir-6905, mmu-mir-5133, mmu-mir-99b, mmu-mir-6902, mmu-mir-3076, mmu-mir-7227, mmu-mir-12198, mmu-mir-21a, mmu-mir-8096, mmu-mir-6924, mmu-mir-6345, mmu-mir-12197, mmu-mir-7688, mmu-mir-3081, mmu-mir-6951,
mmu-mir-5627, mmu-mir-6953, mmu-let-7e, mmu-mir-6944, mmu-mir-7012, mmu-mir-3967, mmu-mir-6973a, mmu-mir-6539, mmu-mir-6928, mmu-mir-7655, mmu-mir-7661, mmu-mir-12186, mmu-mir-1948, mmu-mir-7072, mmu-mir-7064, mmu-mir-7051, mmu-mir-9-1, mmu-mir-6913, mmu-mir-6897, mmu-mir-7118, mmu-mir-3080, mmu-mir-8097

microRNA set: Kmt2d
